Signature: Viral_Baba06_4genes
Species: Homo sapiens
Database: GeneSigDB
Description: TABLE II-C. Representative list of up-regulated genes in biliary epithelial cells of PBC  in comparison with levels in chronic hepatitis C
Tissue: Viral
Study organism: Human
Platform: IntelliGene Human Cancer CHIP
Source paper: PMID 16938647, Table2c1

Genes (4):
- NNT (nicotinamide nucleotide transhydrogenase)
- AMFR (autocrine motility factor receptor)
- BCL7B (BAF chromatin remodeling complex subunit BCL7B)
- HLA-DQA1 (major histocompatibility complex, class II, DQ alpha 1)
